Organism: Escherichia coli K-12
Source: Gene Ontology annotations
Aspect: biological process
Evidence codes: IEA electronic annotation; IGI genetic interaction; IMP mutant phenotype

Genes annotated directly (3):
- pdxK (pyridoxine/pyridoxal/pyridoxamine kinase): involved in, IGI with thiD PMID:8885414
- thiD (bifunctional hydroxymethylpyrimidine kinase/phosphomethylpyrimidine kinase): involved in, IGI with pdxK PMID:8885414
- thiM (hydroxyethylthiazole kinase): acts upstream of or within, IMP PMID:2542220 | involved in, IEA

GO term: thiamine salvage
A process that generates thiamine (vitamin B1) from derivatives of it without de novo synthesis.
Identifier: GO:0036172
Parent terms: is a pyrimidine-containing compound salvage; is a thiamine biosynthetic process
